Nasal polyps
Homo sapiens, Enrichr library PheWeb 2019

Set type: genes mapped to variants associated with a trait
Resource: http://pheweb.sph.umich.edu/

Genes (31):
- ABHD12B (abhydrolase domain containing 12B)
- ADCY9 (adenylate cyclase 9)
- AKAP13 (A-kinase anchoring protein 13)
- AMPD3 (adenosine monophosphate deaminase 3)
- CCDC179 (coiled-coil domain containing 179)
- CCT8L2 (chaperonin containing TCP1 subunit 8 like 2)
- CDKN3 (cyclin dependent kinase inhibitor 3)
- CLDN8 (claudin 8)
- CPEB4 (cytoplasmic polyadenylation element binding protein 4)
- DNER (delta/notch like EGF repeat containing)
- DPYS (dihydropyrimidinase)
- GPC6 (glypican 6)
- HEPHL1 (hephaestin like 1)
- KRTAP15-1 (keratin associated protein 15-1)
- KRTAP21-1 (keratin associated protein 21-1)
- KRTAP21-2 (keratin associated protein 21-2)
- MAP3K5 (mitogen-activated protein kinase kinase kinase 5)
- NRDE2 (NRDE-2, necessary for RNA interference, domain containing)
- PCDH19 (protocadherin 19)
- PFN2 (profilin 2)
- PLAC9 (placenta associated 9)
- PLG (plasminogen)
- POM121L2 (POM121 transmembrane nucleoporin like 2)
- PXK (PX domain containing serine/threonine kinase like)
- PYGL (glycogen phosphorylase L)
- PYROXD2 (pyridine nucleotide-disulphide oxidoreductase domain 2)
- RIMS2 (regulating synaptic membrane exocytosis 2)
- RIPK2 (receptor interacting serine/threonine kinase 2)
- RNF115 (ring finger protein 115)
- TAAR1 (trace amine associated receptor 1)
- ZDHHC2 (zDHHC palmitoyltransferase 2)
